# normal succinate dehydrogenase activity

Organism: Schizosaccharomyces pombe
Source: PomBase single-locus phenotype annotations

A molecular function phenotype in which the observed rate of succinate dehydrogenase activity is normal (i.e. indistinguishable from wild type).

Genes whose perturbation gives this phenotype (1):
- pgr1 (glutathione reductase Pgr1;glutathione-disulfide reductase Pgr1): pgr1+ (wild_type, Knockdown, Enzyme assay data) PMID:16950927

Identifier: FYPO:0003994
Parent terms: is a normal catalytic activity
